Organism: Caenorhabditis elegans
Source: GTRD 18.06 (part 2 of 2)
Method: at least one ChIP-seq meta-cluster of the factor in the promoter, -1000 to +100 bp from the transcription start site

Bound genes, continued:
T02C12.8, Y50D4A.4, C42D8.t1, DL2.2, B0361.13, C28H8.14, sqv-3, hsp-6, ZK899.9, nhr-50, T22A3.t1, ilkp-1, C34E11.20, Y39A1A.27, 21ur-1984, F38H4.15, lin-14, ngat-1, atg-18, sdz-8, R74.11, F10E9.13, cap-2, 21ur-11966, lit-1,
21ur-10433, F32B5.6, T04F8.2, bub-3, ribo-1, Y39G10AR.9, R12E2.18, F15G9.8, T12B5.9, ima-3, uev-1, F25H9.7, dnj-9, M02D8.3, dnj-24, F28C1.1, hxk-2, rpl-21, 21ur-14129, sec-61.B, Y34B4A.7, scc-2, moc-1, K04C2.8, alh-1,
ugt-39, C05B10.19, T06G6.15, T07H6.t2, H08J11.8, F28D1.13, fust-1, B0034.8, rrf-2, dnj-12, K06G5.10, ppm-2, mrp-2, piit-1, ears-2, srx-89, K03C7.14, mir-4936, Y94H6A.10, K07A9.5, C54C6.9, C04E7.t1, Y48A6C.4, vnut-1, dnj-11,
C51E3.12, C33A12.3, isy-1, glrx-10, F53A2.9, srf-3, lro-1, pif-1, Y53C12A.3, F22D3.7, F52H2.14, W03G11.t1, Y53F4B.48, 21ur-865, F01D4.5, epg-5, mcm-3, par-5, F10E9.11, K06A4.t1, ZK265.11, C09H10.11, intk-1, npp-16, 21ur-2237,
C38C6.9, T19C9.8, 21ur-11392, picd-1, marc-6, F47G4.9, unc-116, nubp-1, 21ur-14804, F26D11.13, Y62E10A.13, eelo-1, R186.8, nol-6, uri-1, H03A11.2, gst-25, rpn-12, abcf-3, utp-20, nhr-48, Y37A1B.337, cec-3, F58B3.6, pash-1,
rnp-6, pgm-3, Y55F3BR.19, rpl-7A, R12C12.8, hmgs-1, W06H8.16, dnj-29, T07E3.4, snu-66, C53B7.8, F25B4.7, R53.5, mrpl-15, sptl-3, C07H6.2, C02D4.16, rars-1, W06H8.15, linc-84, linc-34, CD4.11, 21ur-10890, Y57A10A.13, F53B2.8,
T15B7.15, hst-6, C12C8.t3, C49H3.15, D1007.20, 21ur-8481, rnf-121, glb-1, wrm-1, M01E5.t1, dnc-1, K02C4.5, W04C9.2, snt-2, aprt-1, C02D4.5, F55G7.t2, ctf-4, W06D4.3, K04A8.16, sdc-3, WBGene00017915, psf-3, R03G8.4, M02F4.t2,
rcat-1, allo-1, F54D11.4, unc-11, F55A4.12, Y53G8AM.8, 21ur-10811, 21ur-13227, C24B9.3, ZK994.7, dpl-1, F29C4.t1, F19G12.8, imb-3, tom-1, atgp-1, F22B7.t5, K08F11.6, rps-8, Y71H2AM.6, Y119C1A.1, F56C3.9, T04C10.8, spat-1, hal-3,
cdk-11.2, ZC8.6, ZK622.8, T14F9.19, tpp-2, 21ur-7304, 21ur-4109, F22A3.17, nurf-1, C05G6.t1, ZC506.1, cdt-1, ddx-15, rpl-35, W06B11.8, fbxa-50, use-1, 21ur-14693, C27A2.10, rpn-6.1, F20D12.12, T06E8.2, R11B5.11, ttb-1, C01A2.1,
athp-1, C16A11.2, rpn-5, set-4, mrps-31, lin-4, F22G12.t1, C34D10.1, ifet-1, Y37E11AL.3, rbm-3.1, sas-4, zip-1, C26B2.7, imp-2, rrsr-1, agef-1, K04D7.17, cpn-3, nxf-1, M163.19, dad-1, gpr-2, rsks-1, arrd-21,
popl-1, 21ur-14662, T16G1.18, cnnm-2, mocs-1, T03F7.8, bmy-1, 21ur-11431, epg-6, ins-39, rpl-5, W03B1.9, sdc-2, Y71H2B.8, sptf-2, F47D12.9, nstp-8, 21ur-1357, hinf-1, Y38H6C.24, cpr-3, npp-9, alh-6, pas-5, ZK563.t1,
Y15E3A.13, K02G10.9, sup-35, Y39B6A.70, nhr-237, cdr-4, npp-3, E04F6.6, Y37E3.29, rocf-1, T24B8.7, 21ur-15419, nta-1, T14G11.1, mafr-1, Y22D7AL.10, gsp-2, rab-5, pdi-3, spc-1, C18A3.14, try-3, sap-140, aman-2, C04C11.8,
sls-2.1, anr-37, E03E2.2, ppk-3, xpa-1, 21ur-5998, rps-10, cdk-12, F15G9.t2, perm-3, tfg-1, T28D6.15, tofu-5, rme-8, Y37E3.21, 21ur-14855, Y7A9D.t3, cdc-6, gsr-1, T10B10.t2, ltah-1.2, praf-3, R10E11.10, C30F12.2, gna-1,
21ur-6692, grld-1, W06H8.17, lsy-12, F58A4.6, calu-2, ccdc-12, K07A1.19, 21ur-1681, Y116F11A.t1, htz-1, rps-24, abcf-1, chca-1, 21ur-6279, K12H4.5, cnp-3, K03H1.19, Y58A7A.5, 21ur-3824, pph-4.2, T09F3.4, ZK262.17, dgat-2, nhr-247,
hda-1, D1053.2, acin-1, ufd-1, vpr-1, WBGene00195249, taf-6.2, phip-1, mrpl-12, apg-1, gst-30, K08F4.3, rgr-1, npp-8, lpd-7, T22C1.5, C16D9.12, fbxa-34, daf-16, F56D1.11, eef-1G, mys-4, ndk-1, panl-3, lex-1,
21ur-4820, W01D2.3, lem-4, rict-1, nosr-1, rbm-3.2, 21ur-328, 21ur-5550, Y42G9A.3, bli-6, mrps-6, Y75B8A.7, his-67, B0393.10, T02E1.2, snr-3, algn-5, K11H3.9, F33C8.7, F13H8.2, T06G6.13, memb-1, 21ur-13202, gss-1, exo-1,
abtm-1, uggt-1, 21ur-8976, F01G4.6, F46F2.12, F54C9.17, ceh-38, pfd-5, F26F12.3, F56F4.t2, hrpf-2, Y7A9D.63, C52E2.5, mev-1, lgg-2, mir-55, T28B11.12, ift-43, H08J11.t3, mcm-5, 21ur-8140, K11H3.11, pfs-2, rbx-1, sek-3,
cdc-37, 21ur-13979, ubc-6, dnsn-1, K04F10.3, fib-1, F44E7.17, lhgd-1, ZK20.8, C34C12.2, F42C5.16, R01B10.7, srh-166, K10H10.14, 21ur-3995, R01E6.19, 21ur-12998, vps-35, rpl-38, clic-1, W07E6.5, C16H3.3, Y53F4B.9, F33C8.9, rfc-4,
Y11D7A.10, Y47G6A.3, lmtr-3, Y71H2AM.3, acl-6, F10E9.7, C27H6.5, hpk-1, mlcd-1, atf-7, Y75B12B.11, wee-1.3, clec-63, mpz-3, F43C11.6, sip-1, F44A2.10, ZK678.11, aakg-5, rcor-1, pbs-7, M117.3, Y95B8A.6, F48A11.7, hsp-1,
hrpu-2, phdh-1, otub-2, ced-9, rgs-1, tub-2, F15B9.14, rpn-3, pkhm-2, yju-2, K09C8.t1, 21ur-366, mtm-9, rpl-35A, daf-3, lin-7, Y41E3.1, B0280.21, C06G1.t1, C18A11.13, Y55F3BR.t1, K09E9.9, pbs-4, skr-3, par-2,
F02C12.1, lin-53, 21ur-10250, F55A12.5, ZK742.4, 21ur-4887, hpo-35, R160.11, patr-1, sep-1, hmp-1, ifas-3, R04E5.8, W06H8.5, jun-1, F32D8.13, disl-2, swp-1, Y65B4BR.10, DY3.8, wwp-1, F14B8.t1, mir-77, F49D11.t1, drd-1,
cmtr-1, cyn-4, pid-3, F32D8.14, K07C10.2, hcp-3, arx-3, mep-1, cogc-4, T18D3.t1, rpl-41.2, kin-29, usp-4, T14B4.3, jmjd-4, mir-53, gst-35, rpl-12, C18D11.3, usp-5, ccm-3, mog-4, rde-2, gly-7, C16B8.t2,
ant-1.1, icp-1, 21ur-6072, pin-2, fbxb-72, R04B5.6, vps-37, rsu-1, fbxa-77, rab-8, Y67D2.2, F17C11.11, F10D7.5, F58D5.t1, sav-1, 21ur-7749, F25D7.9, B0432.10, ndua-1, Y53F4B.11, mtss-1, rps-12, cbl-1, gst-43, ugt-12,
cert-1, rpt-5, T02E1.9, Y32H12A.8, F44E2.7, F53E10.6, T01C8.9, F19G12.9, cpr-4, sor-3, let-630, T07F10.3, Y67D8C.16, 21ur-2888, Y48G1C.8, txdc-9, Y82E9BR.19, R04F11.2, W05B2.8, wrb-1, spd-5, clec-126, F55A11.1, F59C6.18, gex-3,
21ur-434, dph-2, tbc-14, unc-14, 21ur-10710, eaf-1, idhb-1, 21ur-3962, Y97E10C.t1, W08E3.4, cct-7, hat-1, rpl-24, C01B10.9, W04B5.5, efl-1, C26B9.5, dlk-1, serp-1.2, mdl-1, M163.15, C12C8.5, cyp-33C8, pifk-1A, ZK795.2,
T23G11.12, sar-1, Y82E9BR.30, C24D10.4, tin-9.1, lsm-1, com-1, mir-392, Y7A9D.t2, F13G3.10, ubc-25, F44A6.5, sph-1, gda-1, F54D5.22, C02B8.6, K07B1.7, vps-39, mdf-2, nasp-2, Y71A12B.31, jhdm-1, rpl-9, T27A8.8, mrpl-9,
metl-1, rab-7, rpl-30, atp-3, F14D7.6, F15G9.t1, pqn-80, Y54G2A.70, 21ur-12400, F54D5.9, C33B4.4, taf-10, K01G5.11, F59E12.14, C34B7.1, mir-229, F26F12.11, linc-78, toc-1, F40F9.14, phf-14, ZK524.4, rbm-7, cgt-2, C26F1.13,
mir-54, rde-4, T28B11.18, rsd-3, W06H8.2, 21ur-10291, C53H9.2, egg-5, 21ur-2267, F53H1.4, C13G3.6, CD4.19, T14F9.16, hacd-1, T21B4.t1, rec-1, F19B2.5, Y51H7C.7, Y106G6H.16, C01G10.7, C50B6.3, fbxa-37, atp-5, sna-3, R02E12.9,
C52B9.4, tag-325, C47E8.t1, 21ur-6602, M163.14, F13A7.14, Y47H9C.14, dkc-1, C02F5.15, C50F4.6, F38E1.6, mrps-28, Y39G8B.12, F29B9.11, rps-19, mtg-1, T23H2.3, F57A10.2, Y48C3A.25, tba-2, K12H4.7, F54E7.11, F56F3.11, W09D6.10, T24H10.11,
smy-2, Y46E12BL.9, H08J11.11, B0205.9, emb-4, scyl-1, ubq-2, Y57G11C.22, pri-1, rtw-6, gpb-2, T19E7.29, sqd-1, mir-8186.2, Y53C12B.1, prp-8, VW02B12L.2, F58A3.6, gars-1, C17C3.1, F22A3.14, plp-2, scpl-3, his-37, agns-1,
rfc-2, C01B9.5, 21ur-10524, T11F1.10, R12E2.17, T26C11.4, 21ur-13429, F56F4.10, Y49F6B.8, Y45F10D.7, snt-4, mrpl-39, ZK484.6, btf-1, ska-1, ZK637.12, B0035.15, F46H5.2, Y40C5A.16, piga-1, ZK792.10, R06C1.10, C56A3.4, rpl-23A.2, rskd-1,
mrps-21, C02F4.11, Y55F3BR.15, lin-66, rpt-1, 21ur-13751, gst-20, sars-1, 21ur-9318, cct-8, T23F1.t1, rcq-5, F22E5.21, C26D10.3, sls-2.8, R05D7.2, C16D9.11, tag-353, rpn-7, rde-10, 21ur-14718, urm-1, aagr-3, calf-1, Y54G11A.2,
plpp-1.3, B0205.13, srh-2, F27C1.2, C08F8.13, nol-58, mir-354, panl-2, T26G10.1, Y53G8AR.8, dnj-7, kars-1, pdhk-2, F37C12.10, pdr-1, aqp-11, tag-52, B0412.6, ifg-1, spr-1, F42D1.7, mec-10, H06A10.3, F47B7.10, gst-5,
21ur-8844, B0546.4, C47G2.6, C11D2.4, hpr-17, Y51H4A.939, fbxl-2, npp-1, F52E10.t5, rpl-36, chd-7, F25H2.4, E03H4.9, pola-1, clh-5, W03C9.t1, apb-1, vha-3, C43G2.t1, ymel-1, Y38E10A.22, lpd-2, trm-2A, R01H2.8, C39F7.5,
gphr-1, Y17D7C.3, F42H10.2, mtm-5, rga-2, F13H10.11, sec-16A.2, T05E12.6, K02F2.11, C03A3.8, copz-1, 21ur-12080, C09H10.13, mrpl-35, ZK632.11, fbxc-54, ccz-1, mpdu-1, C01G12.12, K10H10.11, mir-2218.1, F22F1.9, catp-6, acox-1.5, R07B5.11,
rpl-23, wht-3, acl-1, F19F10.11, flap-1, cdkr-3, Y48A6B.3, dnbp-1, 21ur-5218, pms-2, mrpl-1, ints-1, sin-3, egl-21, T04C10.7, T04A8.17, mrt-2, Y119D3B.12, hpo-18, K02C4.8, C34C12.8, E01A2.9, dpy-23, VF23B12L.1, F58D5.5,
srpa-68, nhr-56, F02E9.1, rheb-1, C08D8.3, K08B12.6, tofu-1, cox-14, scpr-1, Y104H12D.2, mrpl-37, his-68, mrps-16, C25A11.2, dnc-4, pde-6, T10E9.8, F29A7.6, Y18D10A.3, C52E4.14, rme-1, 21ur-9016, figl-1, lin-45, C07A12.19,
H06I04.9, nhr-177, 21ur-62, vps-25, Y67H2A.10, rps-3, cwf-19L2, T10B10.t1, pptr-2, C26D10.4, C08H9.16, rpl-31, mct-3, C47G2.3, Y87G2A.16, lin-61, Y48B6A.21, K08D10.13, nse-1, R107.5, C04A2.11, shpk-1, gldr-2, M57.1, W02G9.7,
rab-11.1, nhr-40, mbk-2, dli-1, C52E2.4, dnj-19, K02A4.9, K06A9.2, F09E5.11, plrg-1, B0041.8, unc-108, clec-53, C01B10.3, stau-1, K06A9.3, hsp-90, ufbp-1, prp-40, mig-5, fli-1, kin-1, 21ur-12756, ufd-3, F40F4.7,
acy-1, F07H5.5, F54B11.5, linc-27, F29A7.3, mtx-1, 21ur-5888, 21ur-1139, nipi-3, snu-13, sftb-1, F44E5.5, ndua-8, cec-5, 21ur-4340, act-5, ndab-2, anmt-1, unc-16, ZK593.14, ttc-4, sls-2.5, mir-124, M163.20, pbs-2,
tcer-1, grp-1, fbxa-59, Y87G2A.18, M01E5.4, skpt-1, hel-1, ZK1010.10, rbm-39, lin-36, csc-1, ubl-5, rps-7, T08B2.13, F35G2.3, Y47H9C.8, F44A2.t1, ipla-2, F18H3.1, tasp-1, 21ur-11359, zyg-9, R06C1.8, M60.4, snx-3,
M70.5, mgrn-1, C27C12.1, C29E6.11, enpl-1, F38A5.2, K05C4.7, rpn-11, F02D10.14, mcm-4, F28F8.9, lsy-13, 21ur-2599, sod-4, gmps-1, Y106G6G.2, M110.3, pgp-6, linc-82, col-63, tsn-1, npp-10, T26C11.t1, linc-8, rab-3,
pab-2, T28B4.14, Y46G5A.40, C31E10.6, thum-1, 21ur-3019, C24D10.47, nhr-184, Y38E10A.30, Y57G11B.t1, T28B11.14, hsr-9, R01H5.2, ntl-11, T19H12.2, 21ur-13616, C18H7.16, chk-1, hpo-9, T01C1.9, acox-3, pas-3, 21ur-4225, F53C11.5, 21ur-14951,
sucl-1, ltd-1, ptrn-1, F42C5.14, ruvb-2, F52D10.12, rrf-3, Y39B6A.13, T25G3.3, gst-12, K03C7.15, let-504, Y54G2A.52, D2021.6, micu-3, sym-3, uaf-2, F44E2.8, F56C11.3, F47G4.13, cyc-2.1, C07D8.5, Y116A8C.29, dcap-2, H35B03.2,
taf-12, atf-6, K02C4.7, gst-2, pas-7, Y54F10AM.8, tatn-1, rpl-4, 21ur-6137, T07D3.12, spig-18, sdz-1, emb-5, T01B6.8, F14F7.6, eef-1A.2, sgt-1, pqn-41, T28D6.5, tag-322, VC5.2, C37C3.2, F11H8.6, rme-6, tftc-1,
suco-1, cyk-4, rpl-19, kcc-2, K11D2.4, 21ur-13256, Y7A9D.65, F22E5.13, rbm-12, nsun-5, Y55F3AR.2, hrpr-1, T28B11.1, K11H12.t1, chaf-2, exos-9, K02C4.2, F20D1.15, C14F5.11, cdc-14, 21ur-7860, wdr-48, rsa-2, cest-8, F39G3.3,
E01G4.3, nduv-3, vig-1, rps-5, Y116A8C.9, C28A5.7, rpn-2, Y39B6A.43, tbc-20, acox-1.1, Y71G12B.30, Y39G8B.2, 21ur-15099, hira-1, smc-3, T01H3.8, C10C6.8, K04G7.1, F47H4.2, sas-6, lsm-7, mre-11, F38E11.9, ran-1, 21ur-2239,
21ur-9930, ZK970.11, F22F1.3, K10B3.5, Y75B8A.19, F55H12.3, ced-5, F25D1.11, F37F2.4, F42A9.11, K11H12.8, har-1, pdi-6, C17C3.22, lin-38, K08F4.13, pafo-1, mdt-18, 21ur-12748, 21ur-13331, fbxa-70, W02B8.12, 21ur-6749, pbs-3, ddx-46,
ppcd-1, lec-9, ZC13.1, cyp-33C6, clec-62, 21ur-1867, Y105C5B.9, wshc-2, alg-5, K02A4.11, smc-5, Y57A10A.14, ceh-99, ubh-2, iff-2, dld-1, F33A8.11, F30A10.9, wago-4, nrde-4, Y38F2AL.8, rbg-3, linc-135, T11F9.24, snr-2,
C05C10.3, T20B12.3, dot-1.1, 21ur-14295, F19C6.11, K06G5.5, 21ur-7761, C17H12.10, cmtr-2, pqn-27, orc-1, gsy-1, 21ur-6715, puf-12, umps-1, mig-22, pir-1, tex-2, Y54E5A.5, F49B2.8, his-4, T28D9.11, impt-1, col-185, F26E4.16,
W01A11.7, F53E10.1, tipn-1, hyl-2, mir-80, VW02B12L.t1, F22B8.7, jmjd-1.2, rpb-5, ppm-1.G, ZK688.5, T23F1.9, his-35, orc-3, 21ur-15028, lron-10, gtsf-1, T08A9.t1, F17C11.16, mir-65, R04F11.5, W01G7.4, cdk-5, Y43F8B.2, 21ur-3479,
erfa-3, rom-5, pigm-1, 21ur-9650, san-1, 21ur-15257, B0393.12, unc-33, cnt-1, rpl-37.1, C02D5.2, frm-10, eelo-2, rpl-39, sec-22, Y71F9B.1, Y37A1B.331, W01D2.9, aka-1, W09G10.t2, C14B1.3, rabn-5, snpc-3.4, F55A11.11, fkh-7,
fcho-1, K09G1.1, strm-1, F42F12.t1, C34D4.4, tsr-2, ZK1290.5, timm-17B.1, Y39B6A.5, F56C3.t1, Y116A8C.50, Y71G12B.35, elof-1, C55B6.1, ceh-37, nhr-101, T10B11.6, pcrg-1, F54H12.9, ZK637.14, ril-2, Y77E11A.7, wshc-4, C03A3.t1, Y57E12AL.1,
Y106G6D.5, ave-1, pdxk-1, F55F8.3, marb-1, lin-35, K01A2.10, pmlr-1, nuo-1, Y58A7A.3, H41C03.3, F13A7.12, F22F1.5, C33G3.t2, Y82E9BL.12, eef-1A.1, pab-1, din-1, F08F3.8, F59G1.11, 21ur-8258, 21ur-14516, slr-2, C37C3.16, his-3,
fbxc-58, cyp-43A1, T22F7.t1, agl-1, atg-16.1, C03H5.5, lev-9, Y43F8C.3, Y92H12BR.3, M03C11.3, msra-1, W02H5.2, usp-48, pak-2, rps-4, nap-1, let-391, tag-281, W04D2.14, Y49F6B.2, C37H5.16, C14F11.14, vha-8, nep-26, 21ur-12807,
Y105C5B.15, scd-1, arf-6, capg-2, B0507.3, hars-1, famh-136, psme-4, ife-3, F49C12.12, Y82E9BR.3, K02B9.9, ZK678.t1, erm-1, C24D10.6, pkc-3, cdr-6, fipp-1, usp-39, F43E2.1, F59D12.11, ecps-1, nhr-228, R11.t3, cel-1,
cids-1, K08F4.14, gst-31, spg-7, fbxa-134, unc-40, 21ur-12369, pgal-1, mig-38, taap-1, dpsm-1, ran-5, mrg-1, dnj-13, cul-4, gly-9, rbm-5, acly-1, sop-2, C47E8.11, gcn-1, F10E9.5, R148.3, vps-45, dhhc-7,
crh-1, 21ur-4803, mtch-1, cogc-2, pfd-3, fdx-2, K02D10.4, 21ur-11384, pqn-59, act-1, tbb-6, T13H2.6, F23F1.5, W09D6.t1, F55G7.6, F56C4.4, ech-4, snap-1, citk-1, nol-53, spas-1, cyn-3, mef-2, pcmd-1, C13G3.8,
zip-4, fipr-17, Y95B8A.13, 21ur-14025, R11H6.5, sls-2.7, tsp-21, atp-2, clec-143, W03F9.1, gmeb-1, cpf-1, T06D8.17, K09F6.10, ubxn-6, drh-2, cav-2, sod-2, CD4.17, peb-1, F12F6.17, 21ur-10279, abcf-2, F19G12.4, tiar-1,
dnj-1, Y71D11A.7, F25F2.1, csnk-1, klc-1, F19B10.1, C29E6.13, aat-3, C32H11.4, Y18D10A.4, 21ur-9614, fbxb-88, swsn-7, vps-2, rpl-34, Y82E9BR.t1, T22C1.1, sel-12, C24H11.t1, Y55F3BR.9, rae-1, eif-3.J, F47B7.2, F41A4.3, Y69A2AR.t2,
F02D10.12, Y67H2A.2, F54C9.14, F32D8.5, C36E6.2, Y34B4A.15, 21ur-13241, K02A4.3, rpa-2, mir-2214, C17H12.32, clec-66, R13H8.4, wah-1, ZK1290.22, 21ur-12485, M01F1.4, arx-6, rbm-25, gst-16, epc-1, dpy-27, F48C1.3, tbck-1, C40H5.13,
gcs-1, mekk-3, golg-4, B0228.t1, trap-1, C55A6.10, 21ur-13, ztf-7, Y41E3.7, nfya-1, mir-4934, pdtf-1, smg-8, 21ur-7265, tbb-1, xbp-1, zipt-9, Y39B6A.37, F39H11.1, Y59E1B.t2, F13H10.6, ints-5, taf-11.3, T13F2.6, C35B1.5,
ptpn-22, nhr-255, F49D11.t2, F53G12.16, 21ur-6396, 21ur-14312, kbp-3, M02F4.t1, bcat-1, R06F6.8, F27C1.16, F52D10.13, ctsa-4.2, F22F1.6, T04C12.18, bckd-1A, C33G3.12, sna-2, syd-2, rab-1, let-607, oga-1, mbf-1, rplp-2.1, acaa-2,
rfgp-1, M05B5.9, dap-1, cdc-48.1, 21ur-13201, hum-5, cox-6A, C08D8.6, Y51H7C.3, rif-1.1, F42A10.5, Y54E10A.11, F26D11.12, C34G6.13, rsp-5, eif-2beta, F08G2.13, C27A2.t1, mcrs-1, F44E2.9, gst-13, rpl-28, vha-12, pas-6, rpl-11.2,
pcf-11, F25G6.9, F09E5.3, F09A5.11, dph-3, C39E9.12, eif-3.I, eif-3.E, ifb-1, arx-2, 21ur-13014, ugtp-1, F57G12.1, cdk-2, Y7A9D.62, F55G11.8, hmg-6, Y41C4A.23, 21ur-3937, Y55F3BR.17, C52E4.7, linc-91, moa-2, daf-22, B0464.9,
rme-4, ubq-1, spn-4, Y75B8A.31, syx-5, linc-92, glit-1, F21C10.10, F35D11.4, prp-19, K03H9.8, smr-1, C36B1.16, ndx-6, VF15C11L.1, F28H6.7, asb-2, Y44A6C.1, 21ur-944, smd-1, rps-28, aps-1, nhr-68, 21ur-12496, 21ur-13468,
Y37E3.27, wdr-12, pabp-2, rps-29, B0524.6, F40F8.1, ani-1, T10C6.15, F54H5.10, gst-6, ddp-1, dpm-3, M163.12, twk-33, aqp-9, Y97E10AL.4, T23G11.11, trmt-10A, W08G11.6, brc-1, pelo-1, 21ur-3718, F37C4.5, linc-69, Y94H6A.3,
C33A12.4, C15C6.3, Y71F9B.9, pqn-71, Y53F4B.39, pqbp-1.2, kvs-3, clec-265, F13C5.1, 21ur-6358, cpsf-1, mif-3, R10E4.1, T27A3.9, fbxa-115, tim-1, Y41C4A.9, nfi-1, ZK563.8, R07B1.18, Y53C10A.6, Y105E8A.20, pix-1, Y41D4A.6, W04D2.4,
Y39G10AR.11, zyg-8, nhr-112, spe-39, kup-1, gldi-2, F27D4.7, rsp-3, C34D10.3, T22A3.11, larp-5, sqst-1, K02A6.3, F26F4.14, nhr-3, F52C12.2, C07D8.6, pinn-1, kin-14, dvc-1, ndua-13, ZK632.10, rpt-6, rsa-1, glp-4,
rab-18, unc-61, F56F10.1, 21ur-1645, B0361.11, H06I04.3, ari-1.4, Y24D9A.6, ift-81, zfr-1, daf-31, itsn-1, E02H1.1, 21ur-8870, M04F3.4, C25A1.16, npp-22, mlc-5, dhs-9, F54A3.10, taf-4, srrt-1, 21ur-13371, emb-27, lig-4,
F15B9.t1, 21ur-12499, K08F8.8, 21ur-7955, C08B11.13, 21ur-9015, F12F6.13, bop-1, W04C9.4, krr-1, Y15E3A.8, rsp-7, nhr-291, mans-3, dus-2, C08E8.4, rps-15, 21ur-14961, E03H4.8, arx-4, app-1, Y59A8B.37, npp-7, mfsd-8.1, scc-1,
Y54G2A.73, Y54G2A.45, Y79H2A.13, eif-3.B, F42D1.t1, W02D3.4, mel-46, R151.11, tbb-2, nog-1, mom-1, hxk-3, smo-1, K08F8.11, ZK858.6, F02D10.t2, F28F8.t3, rop-1, W04D2.7, ify-1, ftt-2, F53C3.6, B0412.7, F28F8.12, K04B12.2,
21ur-6253, ZK20.9, arv-1, F55F10.1, zyg-1, E01H11.t1, ikke-1, egl-4, prcc-1, nucl-1, slmp-1, ZK470.2, W01C9.6, trap-2, gid-1, F32B4.t1, cdk-4, ndub-8, 21ur-14023, rps-27A, nuo-6, Y38C1AA.1, sars-2, madf-11, C49F8.10,
cdk-9, lrpr-1, nhl-2, npp-6, eif-1.A, F44B9.11, unc-32, bre-4, hpr-9, H36N01.4, C05D2.17, D1054.1, rpb-8, 21ur-9826, K11H12.13, daf-41, VF15C11L.2, cisd-3.2, riok-1, brc-2, C17G1.9, T19D2.10, rtfo-1, cox-6C, mrpl-45,
cash-1, R05H5.3, F08B6.1, fbxa-145, 21ur-6689, Y73B6BL.282, C08C3.10, D2021.4, nit-1, irg-2, K07C10.6, srh-269, mdt-9, mrpr-1, rpn-8, zipt-11, D2024.4, T13H2.8, dhs-12, Y49E10.21, F57C2.5, mys-1, T11F9.25, nfyc-1, ufd-2,
Y38F2AR.12, C47G2.4, ZK643.2, rfp-1, mcd-1, ZC328.5, ubc-12, kbp-5, fld-1, puf-9, gbas-1, lin-15B, R13H4.11, inf-1, T06C12.16, Y71F9AL.19

Factor: skn-1 (BZIP domain-containing protein;Protein skinhead-1)
